Organism: Canis lupus familiaris
Source: Gene Ontology annotations
Aspect: biological process
Evidence codes: IEA electronic annotation; ISS sequence or structural similarity

Genes annotated directly (3):
- AQP1 (aquaporin 1): involved in, ISS; IEA
- MYC (MYC proto-oncogene, bHLH transcription factor): involved in, ISS
- PDGFB (platelet derived growth factor subunit B): involved in, ISS

Genes annotated directly: involved in, IEA (15):
- BMI1 (BMI1 proto-oncogene, polycomb ring finger)
- CDK6 (cyclin dependent kinase 6)
- DDR2 (discoidin domain receptor tyrosine kinase 2)
- DHX9 (DExH-box helicase 9)
- E2F1 (E2F transcription factor 1)
- EREG (epiregulin)
- FN1 (fibronectin 1)
- MIF (macrophage migration inhibitory factor)
- PDGFC (platelet derived growth factor C)
- PDGFRA (platelet derived growth factor receptor alpha)
- PLA2G1B (phospholipase A2 group IB)
- PLA2G2C (phospholipase A2 group IIC)
- WNT1 (Wnt family member 1)
- WNT2 (Wnt family member 2)
- WNT5A (Wnt family member 5A)

GO term: positive regulation of fibroblast proliferation
Any process that activates or increases the frequency, rate or extent of multiplication or reproduction of fibroblast cells.
Identifier: GO:0048146
Synonyms: up regulation of fibroblast proliferation; up-regulation of fibroblast proliferation; upregulation of fibroblast proliferation
Parent terms: is a positive regulation of cell population proliferation; is a regulation of fibroblast proliferation
Regulates: positively regulates fibroblast proliferation
